Gene set: TG(22:1(13Z)/20:0/18:3(9Z,12Z,15Z))
Species: Homo sapiens
Database: Harmonizome dataset HMDB Metabolites of Enzymes
Link: http://www.hmdb.ca/metabolites/HMDB51486
Set type: metabolite
Association: protein-metabolite associations by manual literature curation
Measurement: association by literature curation

Genes (34):
- APOA1 (apolipoprotein A1)
- APOA4 (apolipoprotein A4)
- APOA5 (apolipoprotein A5)
- APOB (apolipoprotein B)
- APOC3 (apolipoprotein C3)
- APOE (apolipoprotein E)
- CD36 (CD36 molecule (CD36 blood group))
- CEL (carboxyl ester lipase)
- CES1 (carboxylesterase 1)
- CETP (cholesteryl ester transfer protein)
- CPT1A (carnitine palmitoyltransferase 1A)
- CPT1B (carnitine palmitoyltransferase 1B)
- CPT2 (carnitine palmitoyltransferase 2)
- DGAT1 (diacylglycerol O-acyltransferase 1)
- DGAT2 (diacylglycerol O-acyltransferase 2)
- LIPA (lipase A, lysosomal acid type)
- LIPC (lipase C, hepatic type)
- LIPE (lipase E, hormone sensitive type)
- LIPF (lipase F, gastric type)
- LIPG (lipase G, endothelial type)
- LPL (lipoprotein lipase)
- MGLL (monoglyceride lipase)
- MOGAT1 (monoacylglycerol O-acyltransferase 1)
- MOGAT2 (monoacylglycerol O-acyltransferase 2)
- MOGAT3 (monoacylglycerol O-acyltransferase 3)
- MTTP (microsomal triglyceride transfer protein)
- P4HB (prolyl 4-hydroxylase subunit beta)
- PLB1 (phospholipase B1)
- PNLIP (pancreatic lipase)
- PNLIPRP1 (pancreatic lipase related protein 1)
- PNLIPRP2 (pancreatic lipase related protein 2 (gene/pseudogene))
- PNPLA3 (patatin like domain 3, 1-acylglycerol-3-phosphate O-acyltransferase)
- PNPLA4 (patatin like domain 4, phospholipase and triacylglycerol lipase)
- SLC27A1 (solute carrier family 27 member 1)
